secondary alcohol biosynthetic process
Homo sapiens, Harmonizome dataset GO Biological Process Annotations 2023

Link: http://amigo.geneontology.org/amigo/term/GO_1902653
Set type: biological process
Association: gene-biological process associations from curated gene annotations
Measurement: association by literature curation

Genes (25):
ACLY DHCR24 LSS LBR MVD DHCR7 ACAA2 INSIG2 INSIG1 PLPP6 MVK HSD17B7 MSMO1 G6PD NPC1L1 NSDHL GLB1 CES1 CYP51A1 FDFT1 HMGCR TM7SF2 HMGCS1 ARV1 PMVK
